# Wiskott-Aldrich Syndrome

Organism: Homo sapiens
Source: Harmonizome dataset DisGeNET Gene-Disease Associations
Set type: disease
Association: gene-disease associations curated from genetic association studies
Measurement: genetic association by data aggregation from genome-wide association and other genetic association studies

OMIM mapping confirmed by DO. [SN]. (Human Disease Ontology, DOID_9169)

Genes (93):
- NCKAP1L (NCK associated protein 1 like)
- CCNDBP1 (cyclin D1 binding protein 1)
- PKD2 (polycystin 2, transient receptor potential cation channel)
- VPS35 (VPS35 retromer complex component)
- ANGPTL2 (angiopoietin like 2)
- CTTN (cortactin)
- CD34 (CD34 molecule)
- FUT1 (fucosyltransferase 1 (H blood group))
- TFE3 (transcription factor binding to IGHM enhancer 3)
- CXCL12 (C-X-C motif chemokine ligand 12)
- TNFSF13B (TNF superfamily member 13b)
- ACTB (actin beta)
- CXCR4 (C-X-C motif chemokine receptor 4)
- OTC (ornithine transcarbamylase)
- CD28 (CD28 molecule)
- CD27 (CD27 molecule)
- FBN1 (fibrillin 1)
- MIB1 (MIB E3 ubiquitin protein ligase 1)
- NFATC1 (nuclear factor of activated T cells 1)
- NELFCD (negative elongation factor complex member C/D)
- NCKIPSD (NCK interacting protein with SH3 domain)
- ZNF182 (zinc finger protein 182)
- TBC1D25 (TBC1 domain family member 25)
- UBL4A (ubiquitin like 4A)
- FLNA (filamin A)
- AICDA (activation induced cytidine deaminase)
- ATXN2 (ataxin 2)
- G6PD (glucose-6-phosphate dehydrogenase)
- ITGB3 (integrin subunit beta 3)
- WASF1 (WASP family member 1)
- RAG1 (recombination activating 1)
- CAST (calpastatin)
- CD19 (CD19 molecule)
- IL6 (interleukin 6)
- ICOS (inducible T cell costimulator)
- CIB1 (calcium and integrin binding 1)
- IL2RG (interleukin 2 receptor subunit gamma)
- SPN (sialophorin)
- C4BPA (complement component 4 binding protein alpha)
- WAS (WASP actin nucleation promoting factor)
- CASP3 (caspase 3)
- NFATC2 (nuclear factor of activated T cells 2)
- CD40LG (CD40 ligand)
- LIG4 (DNA ligase 4)
- COX8A (cytochrome c oxidase subunit 8A)
- NCK1 (NCK adaptor protein 1)
- GFI1 (growth factor independent 1 transcriptional repressor)
- ELANE (elastase, neutrophil expressed)
- LY6E (lymphocyte antigen 6 family member E)
- FOXP3 (forkhead box P3)
- G6PC3 (glucose-6-phosphatase catalytic subunit 3)
- PGK1 (phosphoglycerate kinase 1)
- FAS (Fas cell surface death receptor)
- ARPC1B (actin related protein 2/3 complex subunit 1B)
- CSF2 (colony stimulating factor 2)
- FCER2 (Fc epsilon receptor II)
- ACTR2 (actin related protein 2)
- HAX1 (HCLS1 associated protein X-1)
- WASL (WASP like actin nucleation promoting factor)
- FCGR2B (Fc gamma receptor IIb)
- USF2 (upstream transcription factor 2, c-fos interacting)
- IL2 (interleukin 2)
- CA2 (carbonic anhydrase 2)
- QRSL1 (glutaminyl-tRNA amidotransferase subunit QRSL1)
- WIPF2 (WAS/WASL interacting protein family member 2)
- CR2 (complement C3d receptor 2)
- AR (androgen receptor)
- TBX21 (T-box transcription factor 21)
- IL2RA (interleukin 2 receptor subunit alpha)
- CDC42 (cell division cycle 42)
- NOL3 (nucleolar protein 3)
- PSMA7 (proteasome 20S subunit alpha 7)
- BCL6 (BCL6 transcription repressor)
- BTK (Bruton tyrosine kinase)
- RAC2 (Rac family small GTPase 2)
- WIPF1 (WAS/WASL interacting protein family member 1)
- BCAR1 (BCAR1 scaffold protein, Cas family member)
- ACTR3 (actin related protein 3)
- PTK2 (protein tyrosine kinase 2)
- SLC25A20 (solute carrier family 25 member 20)
- SYP (synaptophysin)
- TIMP1 (TIMP metallopeptidase inhibitor 1)
- PPARG (peroxisome proliferator activated receptor gamma)
- INTS8 (integrator complex subunit 8)
- CD69 (CD69 molecule)
- PFN1 (profilin 1)
- WASF3 (WASP family member 3)
- CSF1 (colony stimulating factor 1)
- ISG20 (interferon stimulated exonuclease gene 20)
- IL4 (interleukin 4)
- THPO (thrombopoietin)
- DOCK8 (dedicator of cytokinesis 8)
- ADA (adenosine deaminase)

Link: https://www.disgenet.org/browser/0/1/0/C0043194
